# Implanon

Organism: Homo sapiens
Source: DSigDB
Evidence: text mining of abstracts

Genes named with it (1):
- INS (insulin): PMID 22067767, 23410714, 24767248, 22513937, 24788670
